Gene list: MOUTH
Species: Homo sapiens
Database: Enrichr library TISSUES Curated 2025
Set type: genes or proteins expressed in a tissue or cell type
Resource: https://tissues.jensenlab.org/Search

Genes (577):
A4GALT, AASDHPPT, ABCA13, ABCB8, ABCD4, ABRAXAS2, ABTB3, ACAD11, ACAP2, ACSS1, ACSS2, ACTN1, ACTR2, ACTR6, ADAM15, ADCY4, ADGRF1, ADGRF4, AFMID, AGPS, AK2, AKR1C2, AKR1C3, ALAD, ALDH1A3,
ALDH3A1, ALDH3B2, ALG11, ALOX15, ALS2CL, AMACR, AMBN, AMDHD2, AMPD1, ANKRD35, ANO9, ANP32E, AP2S1, APOL2, ARB2A, ARHGAP24, ARHGAP36, ARHGEF19, ARHGEF37, ARID5B, ARL11, ARMC8, ARRDC2, ASAP3, ASB15,
ASB16, ASB18, ATAD3A, ATP13A4, ATP13A5, ATP2A1, B4GALNT3, BAG3, BBS12, BCL10, BCL2L11, BEST3, BLOC1S3, BMAL2, BPIFA2, BPIFB1, BTN3A2, BUB1B, BUB3, C1QTNF3, C5, CA13, CADPS2, CASP3, CCDC102B,
CCDC117, CCDC88B, CD46, CDC20B, CDC50B, CDH15, CDK6, CDYL, CEACAM6, CEMP1, CENPE, CENPP, CEP120, CFAP45, CFAP73, CFH, CHRNA1, CHRNG, CLCA2, CLEC4F, CLUH, CNFN, CNOT8, CORO6, CORO7-PAM16,
CPT1B, CREB3L2, CREG1, CRIPT, CRYBG2, CRYBG3, CST4, CST5, CSTA, CUX1, CXCL10, CXCL14, CXCL16, CYP4F3, DDIT4L, DENND6A, DGCR8, DIS3L, DLX2, DMTF1, DNAJC7, DPH2, DPY19L4, DSG3, DSPP,
DST, DTX3L, DYM, DYNAP, E4F1, EDAR, EHMT2, EIF2AK1, EMC1, EMP1, EMP2, EOGT, EPHA4, EPHB1, EPS8, ERC2, ERVMER34-1, ESYT1, EXOC8, EXOSC6, EXT1, FABP5, FADS2, FAM114A1, FAM120B,
FAM13A, FAM47E-STBD1, FBH1, FBXO30, FBXW7, FES, FETUB, FGFBP1, FHIP1A, FIGN, FNDC3A, FOSL2, FOXP1, FOXP2, FPGT, FREM2, FTH1, FYB2, FZR1, GALNT1, GALNT3, GATB, GDPGP1, GET3, GFM1,
GINS4, GJB7, GLYR1, GNAL, GNAS, GNE, GNPTG, GORASP1, GORASP2, GPC1, GPR155, GRHL3, GSDMA, GSDMD, GSN, GUCY1B1, H2AC19, H2AZ1, H2BC18, H2BC26, H6PD, HADHB, HDAC2, HES2, HLCS,
HNRNPK, HOXA10, HPS3, HSPB7, HTN1, HTN3, IL20RB, IP6K3, IQSEC2, IRF6, ITGBL1, ITPRID2, JPT2, JTB, KDM1B, KDM3A, KIAA0753, KIF16B, KIF20A, KIF2A, KIF4A, KIFBP, KIFC3, KITLG, KLF4,
KLHL30, KLHL34, KLHL40, KLK1, KRT1, KRT13, KRT15, KRT17, KRT4, KRT76, KRT78, KRT84, LARP4, LCLAT1, LCN1, LIMS1, LMNTD1, LPO, LRRC8E, LRRN4CL, LSP1, LTK, LY6D, LYPD2, LYRM1,
LYSMD4, LZIC, MACC1, MALSU1, MAML3, MAP3K13, MAP3K8, MAVS, MBOAT1, MCU, MDH2, MDM2, MEIS2, MEIS3, MFAP5, MIA3, MIB2, MIGA1, MLPH, MMP14, MMP25, MMS19, MOAP1, MPHOSPH9, MPP2,
MPZL2, MPZL3, MRE11, MRPL58, MRPS27, MSX2, MTF2, MTRF1L, MTUS1, MTX3, MUC19, MUC5B, MUC7, MYBPC1, MYL11, MYLK3, MYO6, NAGPA, NCEH1, NDRG1, NDUFAF2, NECTIN2, NEDD1, NEK2, NFE2L2,
NIP7, NIPAL1, NIPAL4, NKX2-8, NLRX1, NPEPPS, NPHP3, NR2C1, NUDC, NUDT7, NUDT8, OIT3, OR10A4, OR10A5, OR5P2, OR5P3, OR8B8, OR8D1, OR8D2, OS9, OSBPL9, OTUD4, OVOL1, P3H2, PALLD,
PAXIP1, PCCA, PCNX4, PCSK5, PDE2A, PDE4C, PDS5A, PERM1, PERP, PGM2L1, PGRMC2, PHKG1, PID1, PIK3IP1, PINLYP, PITX2, PIWIL4, PKP3, PLA2G2A, PLA2G4B, PLA2G4C, PLA2G4E, PLAG1, PLEKHG6, PLS1,
PM20D2, PNKD, PODN, POF1B, POLR3B, POLR3E, POMP, POSTN, POU6F1, PPARGC1B, PPFIBP2, PPP2R3A, PPP2R5A, PPP3CC, PPY, PRH1, PRH2, PRKACB, PROM2, PRR27, PRSS36, PSEN1, PSMD12, PTK7, PTPN12,
PYGM, QTRT2, RAB22A, RAB33B, RAB35, RABGGTA, RALGAPB, RAPGEFL1, RARG, RBL1, RBM43, RBP1, RBPMS, RETREG3, RHCG, RILPL2, RNASE10, RNF111, RNF150, RNF4, RNF43, RNPS1, RPAP3, RPL22, RPL27A,
RPRD2, RPS16, RPS17, RPS25, RPS27, RPS5, RSRC1, RTP2, S100A8, SACK1B, SACK1C, SACK1G, SANBR, SBNO2, SBSN, SCAMP2, SCGB1A1, SCIN, SCMH1, SDF4, SDHA, SEMA4A, SENP6, SERPINB1, SERPINB13,
SF3B5, SFT2D2, SGMS2, SH2B1, SH2D3A, SHLD3, SHPRH, SHQ1, SIPA1L2, SIRT3, SIX2, SLC12A8, SLC19A1, SLC22A3, SLC25A28, SLC26A2, SLC27A3, SLC37A2, SLC39A11, SLC45A3, SLC4A11, SLC7A11, SLC7A6, SLC7A8, SLPI,
SLTM, SMIM19, SMR3B, SMYD4, SNTN, SOD2, SOX7, SPG11, SPRED1, SPRR1B, SPRR2A, SPRR2B, SPRR2D, SPRR3, SPTSSA, SPTY2D1, SSU72, ST3GAL1, ST6GALNAC3, STAT2, STAT6, STXBP3, STXBP4, SUCLA2, SUV39H1,
SYCP2, SYNE2, TACR1, TAF15, TAFA2, TAX1BP1, TAX1BP3, TCAIM, TECR, TEP1, TFAM, TGFBR3, TGIF2, TGM3, THEM5, THNSL2, THOC2, TICRR, TIGD6, TIMM8A, TJP3, TMBIM1, TMEM131L, TMEM147, TMEM154,
TMEM167B, TMEM268, TMEM87B, TMPRSS11A, TMPRSS11F, TMPRSS2, TMTC3, TMX3, TNFRSF10A, TNFRSF1A, TNFSF11, TNNC2, TPD52, TPM1, TPM4, TRAFD1, TRAK1, TRIM7, TRIP11, TSHZ2, TSPAN9, TTC39B, TUFT1, TYW5, UBL3,
UBR3, UEVLD, UGT1A8, ULK3, UNG, USH1G, USP13, UVRAG, VCAM1, VGLL4, VPS26A, VPS35L, VPS53, VWA2, WDR36, WDR44, WDR81, WDR89, WIPF2, WNT5A, XIRP1, XIRP2, XKRX, YTHDF3, YWHAZ,
ZBTB40, ZBTB49, ZBTB7B, ZFP90, ZMYND8, ZNF185, ZNF197, ZNF211, ZNF233, ZNF256, ZNF274, ZNF280C, ZNF335, ZNF440, ZNF480, ZNF484, ZNF543, ZNF551, ZNF569, ZNF572, ZNF624, ZNF704, ZNF766, ZNF780A, ZNF827,
ZNF852, ZRANB3
